Organism: Homo sapiens
Source: ChEA3 tissue library, circulatory
Content: genes co-expressed with the factor in samples of this tissue

Co-expressed genes (300):
ZNF319, TRIM6, TICAM1, HPX, LASP1, C17orf100, SLC38A12, TECTA, PI4K2A, STX1A, MIER2, PPP1R18, P4HB, ZYX, SLC35C1, ANO7L1, AC005077.14, RMDN3, NCOR2, KCTD5, CEP170B, KCTD13, RUSC2, FARSA, ARL8A,
GRINA, TTLL11, PYY2, ZNF425, NHLRC1, SUPT6H, LOXL2, MYDGF, RP11-453E17.3, ASMTL, ABC13-47488600E17.1, TXNDC11, CDKN2A, RUSF1, SERPINE1, PDPK1, FBRS, UBQLNL, ANKRD24, TSSK5P, BCAN, GARIN1A, SUPT5H, TFE3, NR1D1,
CCDC71, PRKXP1, MAPRE3, SMG6, RP11-330H6.5, UFSP1, RP11-730A19.9, EEFSEC, TRAF3, VPS37C, TMED9, STOML1, SCAF1, IFNWP2, AOC2, FHL3, RASSF1, IL17B, NHLH1, PDLIM7, IQSEC2, SHISA5, RAB11FIP5, KRT8P14, GAL3ST2,
PPP2R5B, HCG9P5, MAP3K10, PML, YKT6, COG1, NAPA, PLOD3, MAFK, LRP10, BRPF3, RHBDD3, PPAN-P2RY11, PANX2, ANKRD34A, RP4-740C4.5, ZFAND3, FAM86MP, KRTAP5-2, GARIN1B, TNFRSF12A, PARP3, SLC25A28, PARS2, TRIP6,
CCR10, HPS1, ATP5MF-PTCD1, SMAD3, ZFP41, MAPK7, PEA15, C2CD2L, RPTOR, RBCK1, KIFC3, CFAP184, SHFL, EVI5L, FAM53A, ASCC2, DPP9, TMEM115, AMOTL2, CSNK1D, CC2D1A, EMC6, FICD, C11orf68, FOSL1,
ZSCAN12P1, UNC93B1, MICAL2, PLPPR2, DHX58, ALG2, GBF1, SQSTM1, WDR25, PFN1P6, OR2S1P, OSGIN1, MMP17, RP1-102E24.6, GJB5, C22orf23, PYY, ATP6V0C, AP3D1, TOB2P1, ICAM1, RP11-677M14.5, SEC16A, VWA3A, ABCD1,
MARCHF4, BET1L, GSTT2B, TEX2, CACNG6, MAN2B1, RRAS, ERCC2, SPRED3, FAM194C, TEKT5, OR6E1P, KLHL29, TECPR2, RHBDF1, FXR2, ATP13A1, NLGN3, WDR88, SNAPC2, CDRT15P1, CAMTA2, AC112497.1, CTC-281F24.5, KLC2,
SDSL, NACC1, GAK, SCARF2, RAB3A, CARD9, YAE1, THAP8, RIPOR1, RAB5C, ETV7, MAJIN, PREB, REXO4, MAN2B2, TESK1, ZDHHC9, PDPK2P, C11orf91, CYP21A1P, PTBP1P, AC090958.5, LRRC71, PLCH2, NFE2L1,
POU4F3, FOXO3B, REM2, CMTR1, SLC38A10, PPRC1, POFUT2, RP11-6L6.2, TBC1D10B, BTN2A1, WIZ, PPP1R12C, SP6, ATOSB, KIF7, FKRP, FTCD, PISD, GPR150, RPS9P1, FRS3, AC141586.5, SUMO2P17, CDC42EP1, CSF1,
PCED1B, SLC25A22, LRSAM1, SIRT6, SGTA, NCLN, TADA2B, GMEB2, CACNA2D4, ARHGDIA, HGS, KLRG2, CDC42EP2, ZNF703, CCDC92, TWNK, AC068134.10, TEKT1, ZNF777, PPP6R1, SPMAP2L, SLC6A13, POLR3D, DAGLA, CDK20,
ARHGAP23, LRRC59, SACK1G, RP11-113K21.3, PEAR1, BCL9L, FAM174A, PHC1P1, NOMO1, SLC9A1, CEL, PLAC8L1, ZNFX1, SLC29A3, ZNF385A, HSD17B3, UNC5CL, FUBP3, SRMS, OR5BA1P, TRIM26, SCNN1D, RP11-64D22.5, NKAPL, RP11-686D22.3,
ZNF653, ATP2B3, AC145212.2, SPRN, ZER1, KLK14, KRTAP5-11, AHRR, REN, CACNB1, ZC3H3, AP5Z1, BAG3, LY6E, RELA, GGN, TMEM256-PLSCR3, SLC39A7, FAM90A1, ZBTB4, BAHD1, NLRX1, GOLGA1, RP11-723O4.3, RHOG

Transcription factor: SOX30 (SRY-box transcription factor 30)
